Organism: Xenopus tropicalis
Source: Alliance of Genome Resources disease annotations
Evidence codes: IEA electronic annotation

Associated genes (1):
- ngf (nerve growth factor): marker via orthology, IEA based on NGF (Hsa) | implicated via orthology, IEA based on Ngf (Rno)

Disease: neurogenic bladder
Dysfunction of the URINARY BLADDER due to disease of the central or peripheral nervous system pathways involved in the control of URINATION. This is often associated with SPINAL CORD DISEASES, but may also be caused by BRAIN DISEASES or PERIPHERAL NERVE DISEASES.
Identifier: DOID:12143
Synonyms: Atonic Neurogenic Bladder; Bladder Neurogenesis; Neurogenic Bladder Disorder; neurogenic bladder disorders; Neurogenic Dysfunction of the Urinary Bladder; neurogenic urinary bladder
Parent terms: is a bladder disease; is a Neurologic Manifestations
